Transcription factor: ZNF790 (zinc finger protein 790)
Species: Homo sapiens
Database: ChEA3 tissue library, fibroblast
Content: genes co-expressed with the factor in samples of this tissue

Co-expressed genes (300):
AP002962.1 GALR1 PRRG4 MISO1 ADAM20P2 LY9 ABHD1 RGS17 CNEP1R1 SPATA6L UBE2Q2P2 ZNF677 DNAAF1 ZNF442 RP11-307A17.2 ZNG1F PCDHGA8 SEC22B ATP1A4 PRSS40A MRPS17P1 TSGA13 ZNF566 ARHGAP15 STRC
PNPLA1 CAPZA1 AL354828.2 GGT6 ZNF345 EIF4E NXNL2 CA6 MYLK3 PTPN7 ZNG1A ZNF430 CSNK1A1 TERB1 MDM4 RASSF6 CTB-96E2.2 ZNF674 ZKSCAN3 TOR1AIP2 RP11-749H20.3 PDE6A TRA2A CLEC7A COMMD10
UNC13C PRXL2C CTB-134H23.3 CEACAM22P CHP1 IFT25 CD300LG GTF2IP11 MARCKS ZNF675 ANKLE1 SMIM11B SLC27A5 CFAP97D1 RTBDN SFTPB MDS2 TSEN2 RP11-169L17.3 GRM7 SCML4 RAP2B TSLIG3C PPP1CB PRR19
STAP2 PDCD6IPP2 ZNF583 RP11-515E23.1 HSCB KCNE1 IKZF3 ATP6V0D2 SEPTIN7 NLRP12 SAR1A LRRC57 C6orf62 PAFAH1B2 ZNF529 HTN1 NFAM1 TRAPPC3L CYP2B7P CTC-281F24.3 RP11-113D6.10 SIDT1 TCF23 FSD1L PSMG4
SLC30A2 SIGLEC8 DCUN1D1 EYS TBK1 RWDD2B BNIP2 CSNK1G3 CCDC144BP N4BP2L2 ZNF383 ENPP6 DYNC2LI1 CCDC82 C6orf163 SUMO1 CARF FAXC LSM8 MRPS17 SKP1 THUMPD1 IAH1 FNIP1 STMND1
TRAPPC2 CFAP69 MYO1F C2orf81 SLC36A3 MEIS1 PIGBOS1 FAM227A PIGR SMU1 ZNF568 TMEM105 SHISAL2A CCDC158 STRN3 RP11-231P20.2 NR1I3 SULT2A1 ZNF716 MOB1A TEX35 RP1L1 CYP46A1 OPHN1 SEC14L4
CHRNA7 AC107982.4 CATSPERG MYCBPAP WHAMMP3 AC010886.2 SLC4A5 CABP4 THAP6 ZNF169 AL354828.1 IYD PPIL4 TINCR SH2D6 NYAP2 UBE2B CCDC90B NCMAP Z97634.3 TECRL CFAP107 ZIM3 RSPH10B2 AC110926.4
NEMF DMBT1L1 PCDHA4 KRT42P SLC51A TNFRSF9 FCAR AL353898.1 PAN3 ZNF793 SERF1B TLCD3B CPAMD8 PPP5D1P UTP11 TAF1L MZB1 CYP20A1 FAM221A ETNK1 PUS7L MKRN9P RSPH10B FSAF1 MRPS33
ADH4 RP11-477G18.1 TMEM33 BAZ2B CATSPERB ZBTB25 ANKRD36BP2 RPL21P129 ZNF556 DNAAF6 FMO5 SANBR RP11-583F2.1 AGXT FUT6 RP11-484L7.2 NOS1 ZNF562 BICC1 ANKRD44 TBL1XR1 LSM12 PSPN TSLIG1 GMFG
TASL DNAJC3 PTPN2 ZNF99 PDXDC2P LCLAT1 MAPK1IP1L C1orf56 CYP4F3 CLK4 RUFY2 HAMP TM2D1 DRAXIN VN1R1 FCRL2 ATRX TCAF2 SLFN12L SCAI RPS6P20 TSPYL1 NUDT19 HPSE ARID5B
SLC7A9 SLC26A8 DGCR5 CTD-2006C1.13 KLK11 MTPAP CHURC1-FNTB SLC11A1 SPACA9 PSG10P DGKB TAF1B METTL2B OTUD6A LRRC37A5P PCDHA9 PTCHD1 RP11-9J18.1 MIER1 ZNF587 CIROZ MPV17L KIF6 ACER1 ACTR6
INGX CFAP221 CRTAM ARL11 HSPE1-MOB4 RINL AMD1P4 RP11-536C10.3 CCDC30 LINC02210 IL23R GIN1 RP11-572P18.1 IARS2P1 FRMPD3 SLIRP-OT1 GNRHR2 RP4-701O16.5 PTEN ZNF283 FAM186A GLTP SDR42E1 TLK1 DUOX1
